Organism: Homo sapiens
Source: Harmonizome dataset GTEx Tissue-Specific Aging Signatures
Set type: tissue sample
Association: gene-tissue sample associations by differential expression of gene across tissue samples
Measurement: gene expression by RNA-seq

Increased expression (15):
- UBA7 (ubiquitin like modifier activating enzyme 7)
- LMO3 (LIM domain only 3)
- PCDHB2 (protocadherin beta 2)
- SCN2A (sodium voltage-gated channel alpha subunit 2)
- ANXA2R (annexin A2 receptor)
- PYHIN1 (pyrin and HIN domain family member 1)
- ZNF519 (zinc finger protein 519)
- PSMB9 (proteasome 20S subunit beta 9)
- DZIP1L (DAZ interacting zinc finger protein 1 like)
- BTN3A1 (butyrophilin subfamily 3 member A1)
- BTN3A2 (butyrophilin subfamily 3 member A2)
- OSGEP (O-sialoglycoprotein endopeptidase)
- STAB2 (stabilin 2)
- PCYOX1L (prenylcysteine oxidase 1 like)
- CARMIL2 (capping protein regulator and myosin 1 linker 2)

Decreased expression (10):
- ADIPOR2 (adiponectin receptor 2)
- DNAJC5 (DnaJ heat shock protein family (Hsp40) member C5)
- KLHDC10 (kelch domain containing 10)
- SLC38A1 (solute carrier family 38 member 1)
- ACACA (acetyl-CoA carboxylase alpha)
- AMER1 (APC membrane recruitment protein 1)
- ARG2 (arginase 2)
- MFSD12 (major facilitator superfamily domain containing 12)
- DIRAS1 (DIRAS family GTPase 1)
- LPCAT3 (lysophosphatidylcholine acyltransferase 3)

Gene list: GTEx Skin 20-29 vs 50-59
aging signature described by "GTEx [Tissue] [Background Age] vs [Sample Age]" (Genotype Tissue Expression)
